# PMC7553775-elife-61287-supp1.xlsx-Muller 2014 DREAM Bound genes-Genes KCNIP3

Organism: Homo sapiens
Source: Enrichr library Rummagene transcription factors
Set type: gene sets mined from supplementary tables of open-access papers
Resource: https://rummagene.com/

Genes (726):
MSH5, PARG, TMED5, P3H4, PEX3, GGCT, ATAD2, OLFML2B, CDCA3, ZNF551, H4C4, CENPA, BUB3, DCLRE1C, NAA38, H2AC21, ZCCHC17, H2AC20, ARL6IP1, HAUS6, ZNF679, RBM14-RBM4, RNASEH2A, CENPS, EEF1G,
MRPL27, ZNF486, ZNG1A, COX8A, DTL, HNRNPA1L3, TICRR, H4C15, SPC25, IQGAP3, MAEA, H4C16, ALG8, NEIL3, EFCAB7, POLR2K, CDKN2D, MKI67, SMC3, SAE1, COX17, PLAA, KLHL7, MRPL18, KIF22,
KDM4F, SNRPB, CKAP2L, ADSS2, EME1, WDPCP, H2AC25, CDC45, NUDT15, PSMG2, SLC3A2, NUDT2, CEP152, CTDSPL2, GINS3, SLX4IP, GINS1, EDC3, CSTF3, DHRS7B, SMC6, KDM4E, HNRNPA1, CIP2A, CENPP,
PTRHD1, CDC20, DDB2, SUPT16H, NUCKS1, ZNF688, BRIX1, MIS18A, AFMID, SFPQ, CSE1L, INTS7, DDX11, CKS2, CDCA5, MARCKS, PPIL4, CDK1, RTTN, ADAT2, RBM15, RNF121, SASS6, PIAS1, ERI1,
METTL2B, LSM3, OIP5, PTTG1, SNRPA, CENPN, TMEM258, TIMELESS, MRPS11, MTAP, SUPT4H1, SKA3, AKIRIN2, ESCO2, TIPIN, KAZALD1, ENC1, TEX14, POC5, NCAPG2, HSPB6, RTKN2, RCL1, HASPIN, DCK,
STK35, FANCM, NFYA, USP1, NUMA1, ATM, NFATC2IP, RAP1B, DDX12P, SUZ12, PRIM2, TCF19, SPAG5, INO80E, SNRPG, SLX1B, AURKB, POLA2, STARD3NL, CENPM, CENPQ, NUP155, TPRKB, RPL38, NUP107,
RAD1, NUP42, DDX11L8, HNRNPA3, TCP1, OAS3, CDC25C, TCERG1, CEP76, TMEM143, PPID, AGFG2, RARS2, NUP85, MRPL57, APOBEC3D, GMPPB, MRE11, MDC1, BRCA2, H2AZ1, FKBP10, ZWINT, PMEL, PLK1,
CNPY4, H4C1, ZNF722, SRP9, ANP32E, POLQ, AP4B1, UBE2S, NOTCH2, SNRPE, MZT1, LRRC49, H4C6, CADM2, MRPL51, CDS2, FANCG, EXOSC6, GOLT1B, H3C2, SRBD1, DIAPH3, AHCTF1, GBA1, MTHFD1,
IFT80, NSUN6, CEP57, BARD1, USP5, CHTOP, ZRANB3, H4C12, PTTG3P, H1-2, TPX2, TNKS, NASP, CENPK, KDM4D, PLK4, RFC3, KHSRP, NCAPH, NPHP1, CREBZF, ORC6, NCAPD3, CHEK2, FBXO8,
CENPE, ZFPL1, PIP4P1, CYB5B, DZIP3, REEP4, GTF3C2, TSTD2, PSMA1, SLX1A, NOL8, MCM5, CHCHD2P9, H2AC18, LTN1, COMMD4, ENY2, H4C14, SHCBP1, CNOT9, PRC1, DROSHA, NUDT6, LSM5, KIF24,
TTI1, FHOD1, FANCI, H4C2, TIMM8A, RRM2, PCNT, MCM7, CEP162, LIN9, GTSE1, MASTL, ASH2L, GORASP2, HNRNPAB, ZNF561, KIF11, ANLN, CWC15, H3C15, ASF1B, NUP133, DEPDC1B, KAT7, HJURP,
DNAAF10, H2BC13, LMNB1, RFWD3, MXD3, SGO2, HMGB2, ARL13B, KIF4A, SMC4, RBMX, TRAIP, DNMT3B, KIF15, ASPM, VPS35, NCAPD2, ID3, HAUS8, IMMT, HMGB1, RTEL1, LARP7, PDZD11, SNRPGP15,
INCENP, CLP1, DDX10, DMTF1, PBK, FAM111A, DCLRE1A, SEC22C, KIF23, TROAP, CENPF, E2F3, CCDC77, NCBP1, SFR1, HSP90B1, SCLT1, FOXN2, RNF26, GEN1, CENPS-CORT, TOE1, TOP2A, ZNF506, TRIP13,
FLAD1, TRMT13, GAPDH, NEK2, SPDL1, ORC1, GIN1, PIGK, TMEM167A, SUCLG1, CKS1B, SMC2, BRIP1, TRAPPC6A, SRSF1, CSTF1, ALDH6A1, JRKL, SP4, CDKN3, CCNB2, H4C13, SPC24, UBE2C, ETFDH,
ZNG1F, ATAD5, RRM1, MIS12, H2BC18, AKR1B1, CKAP2, XRCC4, MFSD11, MOSPD2, ZNG1C, METTL15P1, EXOSC8, RAD54B, RAD51, PANX1, PTTG2, KMT5A, EMSY, TAF11, MND1, RAD51C, RPL26, H2AX, FAM110A,
UBE3D, CEP295, TPD52L2, NUSAP1, MED30, PSMB3, RNF5, DSCC1, CDC25B, TIMM23, APOBEC3B, RIF1, SNRPD2, H4C3, ZWILCH, YEATS4, DERL2, MCM2, DARS2, RECQL, TTC32, MKLN1, LRR1, MRM2, UACA,
IPMK, GPD2, MYO9B, KIF14, PFAS, TERF1, BRCA1, H2AC7, MCM8, DLGAP5, NPAT, RFC5, CCNB1, UQCC5, HNRNPA2B1, APOBEC3H, KIF2C, NUDT1, MTBP, H4C11, TMPO, UBE2T, UBP1, WDR62, BUB1,
PCNA, CDC25A, CCDC15, RPS13, DOLPP1, DCP2, TOP1, POP7, PRPF38A, DNAJB11, ZNG1E, MTF2, HAUS5, RFC4, CLSPN, CFAP20, SLF1, SKA1, ZNF687, MMUT, SLC25A40, SRPRA, CEP55, ESPL1, AP4M1,
VPS26B, RAD51AP1, NUP88, LLPH, BLM, ANKRD49, FIGN, PPWD1, NET1, CIT, NIF3L1, SLC25A14, MALT1, PHB2, ZNG1B, PIF1, BORA, RPS20, BRD8, SNRNP40, RMI2, HIRIP3, ALDH16A1, DBF4, CENPL,
HINT3, NDC1, PARPBP, ZNF266, NAP1L4, CWF19L1, PLA2G15, AEN, ISCU, RMI1, CSTF2T, KIFC1, KNL1, DCTN5, XPC, EFCAB11, NEMP1, MMS22L, CUL3, RBM14, GLA, FANCB, LENG1, MELK, EMC3,
TTK, ALG10B, H3C14, CHEK1, HSCB, BLOC1S3, YME1L1, SYNGR4, MRPL46, WBP11, H3C13, CCNG2, UNG, OSTC, CDCA8, STIL, TIAL1, RHNO1, HNRNPA1L2, H2AC12, H2BC5, NUP205, H4C5, POLR1G, MRPS33,
MAD2L1, METTL18, AIFM1, NUF2, CENPH, HAT1, NOP58, H4C9, MRPL13, KIF20B, RPL26L1, SRSF2, CNOT3, RASAL2, ALKBH6, PRKDC, ATF4, ERI2, DCLRE1B, AURKA, POLE2, TMEM126B, HNRNPUL1, CACYBP, CDCA2,
PPM1D, H4C8, SRSF6, SLC35E3, BUB1B, CDK2, BRD9, NUP43, OARD1, CEP78, EXOSC9, H2AC19, SKA2, MDH1, QPCTL, TTF2, SPRY4, MIS18BP1, RDX, TK1, UCHL5, NRDC, PALB2, KIF18A, RAD54L,
HEATR1, SACK1D, CKAP5, CDC7, KNTC1, DNA2, SRSF11, CHCHD3, APOBEC3G, USP51, RAP1BL, E2F2, KPNA2, PAN2, CDC6, RPA2, TMEM97, CHCHD2, ZNF735, DNAJC24, RDM1, ARID3B, HNRNPL, RO60, EIF2AK3,
ZNF473, KCTD9, ZNF689, USP37, SGO1, XPO1, FANCD2, CALR, CMSS1, H2AC8, ZNF367, METTL15, FAAP24, FOXRED1, H2BC26, HELLS, HLTF, HMMR, EXO1, CENPU, DDX21, NEU1, GMNN, GINS4, EMG1,
RANGAP1, MFAP1, CNOT4, POU2F1, PLGRKT, TIMM23B, CDC23, ZGRF1, CDCA7, DEPDC1, TBC1D31, DDIAS, H2BC11, PNO1, RPL4, KPNB1, UFD1, H2AC4, ARHGAP11A, WEE1, PPIL3, CEP89, MGME1, ZNF180, TAF1A,
KIF20A, BIRC5, FDFT1, SHQ1, GET3, HNRNPA0, HCN3, METTL4, ALG10, VPS45, PSMC3IP, RBSN, SNIP1, HSP90B2P, MCM4, KIF4B, SMC1A, CCHCR1, EED, CBX3, POLD1, FEN1, RAD18, ZC3H10, NDC80,
CCNA2, RPL27, METTL2A, KBTBD7, PPP1R12B, HSPBAP1, APLF, FDXR, RAPGEF6, HSPA13, RACGAP1, MAP3K7, NUDCD2, POC1A, NCAPG, APOBEC3F, RBL1, PRPSAP1, ZNF562, ORC3, ITGB3BP, EPM2AIP1, FOXM1, ATR, CEP44,
ARHGEF39, XRCC2, PCLAF, DSN1, MNS1, SLBP, WHAMM, GGH, EIF3F, SPICE1, WDHD1, ZNF653, TRMT6, SOCS4, NUP35, HCCS, PIMREG, MCM3, HNRNPH2, ZNF45, MLH1, FBXO5, TRIM37, ING3, CENPO,
MUTYH

Study: PMC7553775
